# abnormality of purine metabolism

Organism: Homo sapiens
Source: Harmonizome dataset HPO Gene-Disease Associations
Set type: phenotype
Association: gene-phenotype associations by mapping disease genes to disease phenotypes
Measurement: association by data aggregation

Genes (24):
- PPARG (peroxisome proliferator activated receptor gamma)
- HNF1B (HNF1 homeobox B)
- PNP (purine nucleoside phosphorylase)
- SLC2A9 (solute carrier family 2 member 9)
- CLDN16 (claudin 16)
- ALDOB (aldolase, fructose-bisphosphate B)
- G6PC1 (glucose-6-phosphatase catalytic subunit 1)
- MOCS2 (molybdenum cofactor synthesis 2)
- TNFRSF11B (TNF receptor superfamily member 11b)
- SARS2 (seryl-tRNA synthetase 2, mitochondrial)
- UMOD (uromodulin)
- PPP1R3A (protein phosphatase 1 regulatory subunit 3A)
- SLC2A2 (solute carrier family 2 member 2)
- SUOX (sulfite oxidase)
- REN (renin)
- SLC37A4 (solute carrier family 37 member 4)
- ALMS1 (ALMS1 centrosome and basal body associated protein)
- MUC1 (mucin 1, cell surface associated)
- MOCS1 (molybdenum cofactor synthesis 1)
- SLC22A12 (solute carrier family 22 member 12)
- PRPS1 (phosphoribosyl pyrophosphate synthetase 1)
- PFKM (phosphofructokinase, muscle)
- HPRT1 (hypoxanthine phosphoribosyltransferase 1)
- XDH (xanthine dehydrogenase)

Link: http://compbio.charite.de/hpoweb/showterm?id=HP:0004352
